Zfp84
Mus musculus, miEAA, miRTarBase mature

microRNAs (6):
- mmu-miR-218-5p
- mmu-miR-374b-5p
- mmu-miR-369-3p
- mmu-miR-703
- mmu-miR-17-5p
- mmu-miR-466l-3p
